# frontotemporal dementia

Organism: Homo sapiens
Source: Harmonizome dataset HPO Gene-Disease Associations
Set type: phenotype
Association: gene-phenotype associations by mapping disease genes to disease phenotypes
Measurement: association by data aggregation

A basal ganglia disease characterized by progressive neuronal loss predominantly involving the frontal and/or temporal lobes of the brain resulting in a gradual and progressive decline in behavior or language. (Human Disease Ontology, DOID_9255)

Genes (7):
C9orf72 GRN CHMP2B UBQLN2 VCP PSEN1 MAPT

Link: http://compbio.charite.de/hpoweb/showterm?id=HP:0002145
